GO term: citrate synthase activity
Species: Canis lupus familiaris
Database: Gene Ontology annotations
Description: Catalysis of the reaction: acetyl-CoA + H2O + oxaloacetate = citrate + CoA.
Identifier: GO:0036440
Synonyms: citrate (Re)-synthase activity; citrate (Si)-synthase activity
Parent terms: is a acyltransferase activity, acyl groups converted into alkyl on transfer
Aspect: molecular function
Evidence codes: IEA electronic annotation

Genes annotated directly (1):
- CS (citrate synthase): enables, IEA
